MP_ABNORMAL_TRACHEAL_CILIATED_EPITHELIUM_MORPHOLOGY
Mus musculus, MSigDB 2026.2.Mm, Mammalian Phenotype Ontology

any structural anomaly of the epithelial lining of the trachea which contains numerous ciliated cells

Exact source: MP:0002285

Members (20):
Mcidas Gas2l2 Cfap54 Fstl1 Cc2d2a Ccno Pdcd6ip Dnaaf2 Enkd1 Ano1 Gas8 Afap1l2 Vdac3 Zmynd10 Gmnc Ttll1 Dsg3 Trp63 Tekt2 Kif19a
